Organism: Homo sapiens
Source: Enrichr library ARCHS4 TFs Coexp
Set type: genes whose expression correlates most with the named gene across public RNA-seq samples
Resource: http://amp.pharm.mssm.edu/archs4

Genes (299):
CXADR, KLHL28, KIF3A, CEP95, ADGRL3, NUDT3, NBEA, ZNF268, TP53BP1, CRMP1, ATAD2B, BCLAF3, BMPR1A, FNIP1, RO60, ASH1L, EFCAB6, GRIA2, NREP, CHD9, DAAM1, WDR47, CFAP69, ARMH4, SMG1P5,
TMEM108, CEP170, INTU, KIF21A, INA, FGF13, AC011155.1, ZNF627, DZIP3, PLCXD2, RASAL2, CPEB4, VN1R76P, VPS53, MAPK10, ASTN2, CFAP97, COPS8, RUNX1T1, ROBO2, AKT3, TULP4, MIPOL1, MBD5, SAMD8,
TMOD2, ZNF460, HECTD2, ZNF451, MRPL42, RPL36AP33, XKR4, SUGT1, PJA1, CEP15, ANKRD36, GRIA3, XPR1, ZNF471, BAZ2B, BMS1P1, FNBP1L, MAPK8, STMN1, ZNF138, FBXL2, RP11-451O13.1, SYT16, ANKRD12, RB1CC1,
PJA2, SNTG1, TNRC6B, SLC30A4, DPYSL2, MLLT11, MYT1L, MAP1B, ZNF292, RP3-403A15.5, ZNF33A, ZBTB41, PAK3, TUT4, PTPRO, ZNF737, FAT3, FBXL20, RP11-720N19.1, AKAP6, ZDHHC15, UBE3A, ASB3, TRMT9B, RALGAPA1,
ZNF841, GSTA4, RP11-307A17.2, GNG2, ETNK1, FOXG1, NAV3, WNK3, PPP1R9A, NRXN3, SHPRH, MED21, MAP2, PKIA, SPATA6L, ATRX, CLASP2, TTC3, LDHAL6CP, NOL4, HACE1, TCF4, TMEM106B, SLC44A5, PGAP1,
ZNF382, SCN3A, TUBA1A, PCDHB2, ZNF37BP, TBCK, TLK1, FRK, REEP1, HCFC2, ZMYM6, SOX6, N4BP2L2, GRIN2B, PCDHA9, SCAI, CCDC88A, CAMKV, CPLANE1, EPHA5, DCX, GPR137C, SRGAP3, GPRASP3, JMY,
ZBTB37, ZNF253, MAGI2, NXPH2, PTPN4, CBX5, ZFP82, CHL1, FUT9, SERINC1, SANBR, ELAVL4, CDKL5, SHTN1, ZNF117, ZNF254, ZNF286B, INS, SSBP2, SETBP1, FZD3, ARHGEF9, C18orf32, FSD1L, CCSER1,
GRM7, SLU7, CYP46A1, KIFAP3, DDHD1, SRD5A1, PTPRD, ZNF674, PCDHA4, FAXC, ZNF835, NEUROD6, ZFP37, PLXNA4, SOX4, SCOC, SETD2, FGD4, GUCY1A2, RP11-33B1.1, ZNF826P, DLG2, N4BP2, EPHA6, FAM184B,
RP11-109N23.5, SOX11, RANBP17, OR11A1, SEMA6D, CCDC90B, CALM2, KIDINS220, FAM110B, EDA, LRRC49, RSPRY1, RUFY3, CD200, PCLO, DYNAP, MARCHF6, NRCAM, ANKRD36B, CBR4, TANC2, ANKRD46, RPAP2, ABI2, ZC2HC1A,
PCDHA10, ZNF483, NTRK3, ANK2, PCMTD1, RUFY2, APC, RP11-611L7.2, CTD-2554C21.2, TAS2R30, AMN1, ERV3-1, PPIP5K2, NXNL2, KLHL24, TRIM2, BDP1P, LNPK, FXYD6, LCOR, HYCC2, FAM171B, UNC80, PAPOLA, DST,
TBC1D32, CNOT7, JAKMIP2, KLHL7, DGKH, PEX1, NPIPB9, MTRNR2L12, BLTP1, LRRC7, TNKS, GDAP1, RFX3, USP47, ZNF280D, WSB1, SATB2, ZKSCAN1, CACNB4, EPM2AIP1, ORC4, VEZT, OGA, NYAP2, ZNF774,
KCNV1, FRRS1L, REV3L, ZNF345, PTBP2, ZNF714, ZBTB20, UBE2Q2P2, SCRN3, BRWD1, ANK3, ZNF195, PFN2, DEFB108B, FSIP2, ASXL3, AKAP9, KALRN, RP11-484D2.3, ZNF891, CSRNP3, FAM228B, ZNF37A, LCORL

Gene set: ZNF91 human tf ARCHS4 coexpression
